GO term: replication fork processing
Species: Nakaseomyces glabratus CBS 138
Database: Gene Ontology annotations
Description: The process in which a DNA replication fork that has stalled is restored to a functional state and replication is restarted. The stalling may be due to DNA damage, DNA secondary structure, bound proteins, dNTP shortage, or other causes.
Identifier: GO:0031297
Synonyms: collapsed replication fork processing; recovery from replication fork arrest; recovery from replication fork stalling
Parent terms: is a DNA-templated DNA replication maintenance of fidelity
Child terms with annotated genes: replication fork reversal (1); stalled replication fork localization to nuclear periphery (6); mitotic recombination-dependent replication fork processing (8)
Aspect: biological process
Evidence codes: IEA electronic annotation

Genes annotated directly: acts upstream of or within, IEA (8):
CAGL0L04290g, RAD50, CAGL0I02222g, YKU70, CAGL0A03256g, CAGL0J01980g, CAGL0F06149g, CAGL0G02211g

Further genes annotated to more specific terms (6):
CAGL0I05544g, CAGL0J06512g, CAGL0K05731g, CAGL0L03454g, CAGL0L11198g, RPN10
